Organism: Sus scrofa
Source: Gene Ontology annotations
Aspect: biological process
Evidence codes: IEA electronic annotation

Genes annotated directly (2):
- CER1 (cerberus 1, DAN family BMP antagonist): involved in, IEA
- SMAD2 (SMAD family member 2): involved in, IEA

Further genes annotated to more specific terms (134):
- NEUROG1 (neurogenin 1)
- GREM1 (gremlin 1, DAN family BMP antagonist)
- TIGD5 (tigger transposable element derived 5)
- NRP1 (neuropilin 1)
- FOXH1 (forkhead box H1)
- CCDC40 (coiled-coil domain 40 molecular ruler complex subunit)
- ASCL1 (achaete-scute family bHLH transcription factor 1)
- HES3 (hes family bHLH transcription factor 3)
- HOXD9 (homeobox D9)
- DNAAF11 (dynein axonemal assembly factor 11)
- SFRP1 (secreted frizzled related protein 1)
- FOXC2 (forkhead box C2)
- LEFTY2 (left-right determination factor 2)
- DVL1 (dishevelled segment polarity protein 1)
- APLNR (apelin receptor)
- BHLHE41 (basic helix-loop-helix family member e41)
- HEY2 (hes related family bHLH transcription factor with YRPW motif 2)
- DNAAF4 (dynein axonemal assembly factor 4)
- AIDA (axin interactor, dorsalization associated)
- TDRD5 (tudor domain containing 5)
- CDX1 (caudal type homeobox 1)
- KRIT1 (KRIT1 ankyrin repeat containing)
- HOXC9 (homeobox C9)
- HEY1 (hes related family bHLH transcription factor with YRPW motif 1)
- DLL1 (delta like canonical Notch ligand 1)
- CELSR1 (cadherin EGF LAG seven-pass G-type receptor 1)
- LHX1 (LIM homeobox 1)
- HOXB9 (homeobox B9)
- MEF2C (myocyte enhancer factor 2C)
- TDRKH (tudor and KH domain containing)
- DLL4 (delta like canonical Notch ligand 4)
- HOXC4 (homeobox C4)
- HES5 (hes family bHLH transcription factor 5)
- NPHP3 (nephrocystin 3)
- LOC100524517
- WNT11 (Wnt family member 11)
- I3LUB6
- HOXC6 (homeobox C6)
- NOTCH1 (notch receptor 1)
- IRX1 (iroquois homeobox 1)
- PPP2R3A (protein phosphatase 2 regulatory subunit B''alpha)
- CFAP52 (cilia and flagella associated protein 52)
- SIX3 (SIX homeobox 3)
- HOXA9 (homeobox A9)
- HOXB3 (homeobox B3)
- PLXNA2 (plexin A2)
- OSR1 (odd-skipped related transcription factor 1)
- BMP1 (bone morphogenetic protein 1)
- TBX20 (T-box transcription factor 20)
- ISL1 (ISL LIM homeobox 1)
- CFC1 (cryptic, EGF-CFC family member 1)
- WNT5A (Wnt family member 5A)
- TAF10 (TATA-box binding protein associated factor 10)
- HOXB5 (homeobox B5)
- TDRD7 (tudor domain containing 7)
- PLD6 (phospholipase D family member 6)
- NBL1 (NBL1, DAN family BMP antagonist)
- ATP6AP2 (ATPase H+ transporting accessory protein 2)
- MESP2 (mesoderm posterior bHLH transcription factor 2)
- ODAD4 (outer dynein arm docking complex subunit 4)
- NODAL (nodal growth differentiation factor)
- CHRD (chordin)
- PIERCE2 (piercer of microtubule wall 2)
- CDX4 (caudal type homeobox 4)
- NEK8 (NIMA related kinase 8)
- TIFAB (TIFA inhibitor)
- ASB2 (ankyrin repeat and SOCS box containing 2)
- HOXD3 (homeobox D3)
- TBX18 (T-box transcription factor 18)
- IRX2 (iroquois homeobox 2)
- HOXA7 (homeobox A7)
- NKX3-1 (NK3 homeobox 1)
- SIX2 (SIX homeobox 2)
- HOXB7 (homeobox B7)
- HOXA4 (homeobox A4)
- CELSR2 (cadherin EGF LAG seven-pass G-type receptor 2)
- ENKUR (enkurin, TRPC channel interacting protein)
- HES2 (hes family bHLH transcription factor 2)
- HOXA5 (homeobox A5)
- TMEM107 (transmembrane protein 107)
- RFX3 (regulatory factor X3)
- HEYL (hes related family bHLH transcription factor with YRPW motif like)
- DAW1 (dynein assembly factor with WD repeats 1)
- PITX2 (paired like homeodomain 2)
- FOXB1 (forkhead box B1)
- IRX3 (iroquois homeobox 3)
- C3 (complement C3)
- TDRD6 (tudor domain containing 6)
- VANGL2 (VANGL planar cell polarity protein 2)
- FOXJ1 (forkhead box J1)
- SSBP3 (single stranded DNA binding protein 3)
- HOXC5 (homeobox C5)
- LRP2 (LDL receptor related protein 2)
- NRP2 (neuropilin 2)
- HES4 (hes family bHLH transcription factor 4)
- MTF2 (metal response element binding transcription factor 2)
- SMO (smoothened, frizzled class receptor)
- HOXB6 (homeobox B6)
- HELT (helt bHLH transcription factor)
- FOXC1 (forkhead box C1)
- DVL2 (dishevelled segment polarity protein 2)
- WNT2B (Wnt family member 2B)
- CFAP53 (cilia and flagella associated protein 53)
- CRB2 (crumbs cell polarity complex component 2)
- CDX2 (caudal type homeobox 2)
- SMAD6 (SMAD family member 6)
- TLL1 (tolloid like 1)
- TDRD1 (tudor domain containing 1)
- SEMA3F (semaphorin 3F)
- TLL2 (tolloid like 2)
- SEMA3C (semaphorin 3C)
- HES7 (hes family bHLH transcription factor 7)
- FOXD1 (forkhead box D1)
- MESP1 (mesoderm posterior bHLH transcription factor 1)
- WT1 (WT1 transcription factor)
- C1QA (complement C1q A chain)
- DNAI1 (dynein axonemal intermediate chain 1)
- HES1 (hes family bHLH transcription factor 1)
- CNOT3 (CCR4-NOT transcription complex subunit 3)
- ACVRL1 (activin A receptor like type 1)
- GATA4 (GATA binding protein 4)
- HOXB4 (homeobox B4)
- ENG (endoglin)
- IHH (Indian hedgehog signaling molecule)
- PKD2 (polycystin 2, transient receptor potential cation channel)
- HES6 (hes family bHLH transcription factor 6)
- PRICKLE1 (prickle planar cell polarity protein 1)
- HOXA3 (homeobox A3)
- BHLHE40 (basic helix-loop-helix family member e40)
- DNAAF1 (dynein axonemal assembly factor 1)
- DSP (desmoplakin)
- HOXD4 (homeobox D4)
- SHH (sonic hedgehog signaling molecule)
- HOXB8 (homeobox B8)

GO term: regionalization
The pattern specification process that results in the subdivision of an axis or axes in space to define an area or volume in which specific patterns of cell differentiation will take place or in which cells interpret a specific environment.
Identifier: GO:0003002
Parent terms: is a pattern specification process
Child terms with annotated genes: tripartite regional subdivision (10); ventral midline determination (1); anterior/posterior pattern specification (71); dorsal/ventral pattern formation (16); proximal/distal pattern formation (11); specification of animal organ identity (7); spinal cord patterning (4); neural tube patterning (4); midbrain-hindbrain boundary initiation (1); forebrain regionalization (2); telencephalon regionalization (1); segmentation (35); neural plate regionalization (2); left/right pattern formation (39); renal capsule specification (1); vertebrate eye-specific patterning (2)
